Organism: Homo sapiens
Source: DISEASES (Jensen lab), knowledge channel; confidence from 1 to 5

Genes annotated directly (1):
- FGFR3 (fibroblast growth factor receptor 3): confidence 5, MedlinePlus

Term: Muenke syndrome
A craniosyntosis characterized by autosomal dominant inheritance, uni- or bicoronal synostosis, macrocephaly, midfacial hypoplasia, and developmental delay that has material basis in a pro250 to agr (P250R) heterozygous mutation in the FGFR3 gene on chromosome 4p16.3.
Identifier: DOID:0060703
Synonyms: FGFR3-associated coronal synostosis; FGFR3-related craniosynostosis; MNKES; Muenke nonsyndromic coronal craniosynostosis; syndrome of coronal craniosynostosis
Parent terms: is a autosomal dominant disease; is a syndrome; is a craniosynostosis
